Organism: Homo sapiens
Source: Probes & Drugs

Targets (8):
- CASR (calcium sensing receptor): agonist; biochemical pActivity 4.0
- CXCR4 (C-X-C motif chemokine receptor 4): antagonist
- LEF: biochemical pActivity 7.22
- LRAT (lecithin retinol acyltransferase): biochemical pActivity 4.83
- MEN1 (menin 1): biochemical pActivity 4.81
- REV: biochemical pActivity 6.75
- RPSL: inhibitor
- TRPV1 (transient receptor potential cation channel subfamily V member 1): biochemical pActivity 6.4

Compound: framycetin
